Organism: Rattus norvegicus
Source: SMPDB, Enrichment Map gene sets
Note: members projected from human orthologs

Genes (19):
Pmvk Lss Idi1 Sc5d Tm7sf2 Sqle Soat1 Hmgcr Lipa Ebp Fdft1 Acat2 Hsd17b7 Ggps1 Msmo1 Dhcr24 Mvd Cyp51 Fdps

Pathway: Lovastatin Action Pathway
Identifier: SMP0000099
